Organism: Xenopus tropicalis
Source: Alliance of Genome Resources disease annotations
Evidence codes: IEA electronic annotation

Associated genes (1):
- phyh (phytanoyl-CoA 2-hydroxylase): implicated via orthology, IEA based on PHYH (Hsa), Phyh (Mmu)

Further genes annotated to more specific terms (1):
ndrg1

Disease: Refsum disease
A lipid metabolic disorder that is characterized by a tetrad of clinical abnormalities: retinitis pigmentosa, peripheral neuropathy, cerebellar ataxia, and accumulation of an unusual branched-chain fatty acid, phytanic acid, in blood and tissues.
Identifier: DOID:10582
Synonyms: Adult Refsum Disease; Classic Refsum Disease; Hemeralopia Heredoataxia Polyneuritiformis; Hereditary Motor And Sensory Neuropathy Iv; Hereditary Motor and Sensory Neuropathy Type IV; Heredopathia Atactica Polyneuritiformis
Parent terms: is a motor peripheral neuropathy; is a lipid metabolism disorder; is a Metabolic Brain Diseases, Inborn; is a peroxisomal disease
Child terms with annotated genes: Charcot-Marie-Tooth disease type 4D (1)
